Organism: Homo sapiens
Source: miEAA, miRTarBase mature

microRNAs (122):
- hsa-miR-6872-3p
- hsa-miR-186-5p
- hsa-miR-128-2-5p
- hsa-miR-4786-5p
- hsa-miR-8062
- hsa-miR-320a-3p
- hsa-miR-4744
- hsa-miR-544a
- hsa-miR-5703
- hsa-miR-3622a-3p
- hsa-miR-744-3p
- hsa-miR-340-5p
- hsa-miR-331-3p
- hsa-miR-548c-3p
- hsa-miR-4802-3p
- hsa-miR-454-3p
- hsa-miR-26a-5p
- hsa-miR-4465
- hsa-miR-6791-3p
- hsa-miR-1205
- hsa-miR-301a-3p
- hsa-miR-520f-5p
- hsa-miR-4797-5p
- hsa-miR-6727-3p
- hsa-miR-4279
- hsa-miR-26a-1-3p
- hsa-miR-6733-5p
- hsa-miR-4531
- hsa-miR-96-5p
- hsa-miR-548s
- hsa-miR-452-3p
- hsa-miR-6764-5p
- hsa-miR-5579-5p
- hsa-miR-106a-3p
- hsa-miR-3163
- hsa-miR-3675-3p
- hsa-miR-6773-3p
- hsa-miR-128-1-5p
- hsa-miR-3153
- hsa-miR-3133
- hsa-miR-6513-3p
- hsa-miR-301b-3p
- hsa-miR-34c-3p
- hsa-miR-3944-5p
- hsa-miR-5571-5p
- hsa-miR-4726-3p
- hsa-miR-6845-5p
- hsa-miR-6501-5p
- hsa-miR-660-3p
- hsa-miR-5197-3p
- hsa-miR-769-3p
- hsa-miR-367-5p
- hsa-miR-4430
- hsa-miR-4433a-3p
- hsa-let-7b-5p
- hsa-miR-1193
- hsa-miR-5588-3p
- hsa-miR-6515-3p
- hsa-miR-2114-5p
- hsa-miR-4778-5p
- hsa-miR-4427
- hsa-miR-6747-3p
- hsa-miR-4252
- hsa-miR-6884-3p
- hsa-miR-103a-3p
- hsa-miR-423-3p
- hsa-miR-6807-5p
- hsa-miR-92a-3p
- hsa-miR-6739-5p
- hsa-miR-6504-3p
- hsa-miR-1227-5p
- hsa-miR-8069
- hsa-miR-4423-5p
- hsa-miR-3135b
- hsa-miR-130a-3p
- hsa-miR-615-3p
- hsa-miR-922
- hsa-miR-3666
- hsa-miR-6762-5p
- hsa-miR-3190-5p
- hsa-miR-5585-3p
- hsa-miR-3140-5p
- hsa-miR-877-3p
- hsa-miR-1184
- hsa-miR-1297
- hsa-miR-3926
- hsa-miR-7977
- hsa-miR-3652
- hsa-miR-6840-3p
- hsa-miR-1-3p
- hsa-miR-4516
- hsa-miR-6879-3p
- hsa-miR-150-3p
- hsa-miR-6802-3p
- hsa-miR-130b-3p
- hsa-miR-500b-3p
- hsa-miR-3130-3p
- hsa-miR-1915-3p
- hsa-miR-107
- hsa-miR-26a-2-3p
- hsa-miR-224-5p
- hsa-miR-548ad-3p
- hsa-miR-504-3p
- hsa-miR-1267
- hsa-miR-3182
- hsa-miR-26b-5p
- hsa-miR-3664-5p
- hsa-miR-4260
- hsa-miR-122-5p
- hsa-miR-4295
- hsa-miR-432-3p
- hsa-miR-4434
- hsa-miR-17-3p
- hsa-miR-4308
- hsa-miR-215-3p
- hsa-miR-4668-5p
- hsa-miR-1976
- hsa-miR-4999-3p
- hsa-miR-6829-3p
- hsa-miR-20b-3p
- hsa-miR-4722-3p
- hsa-miR-3158-5p

microRNA set: KDELR1
